# VPH1

Organism: Saccharomyces cerevisiae
Source: YeastEnrichr library PPI Hubs BioGRID 2018
Set type: interaction partners of the named gene

Genes (56):
- VMA6 (H(+)-transporting V0 sector ATPase subunit d)
- PSG1 (Psg1p)
- PUF3 (mRNA-binding protein PUF3)
- ATG8 (ubiquitin-like protein ATG8)
- SMT3 (SUMO family protein SMT3)
- VMA8 (H(+)-transporting V1 sector ATPase subunit D)
- HSP104 (chaperone ATPase HSP104)
- PDC1 (indolepyruvate decarboxylase 1)
- SCP160 (Scp160p)
- BFR1 (Bfr1p)
- TMA46 (translation machinery-associated protein TMA46)
- STV1 (H(+)-transporting V0 sector ATPase subunit a)
- VOA1 (Voa1p)
- VPH2 (Vph2p)
- CEX1 (COPI-interacting protein CEX1)
- VMA16 (H(+)-transporting V0 sector ATPase subunit c'')
- VMA4 (H(+)-transporting V1 sector ATPase subunit E)
- UBC
- YOR1 (ATP-binding cassette transporter YOR1)
- IXR1 (DNA-binding transcription repressor IXR1)
- VTC1 (Vtc1p)
- YRA1 (RNA-binding protein YRA1)
- RPN11 (proteasome regulatory particle lid subunit RPN11)
- NAB2 (mRNA-binding protein NAB2)
- LOA1 (lysophosphatidic acid acyltransferase LOA1)
- NOP6 (Nop6p)
- SBP1 (Sbp1p)
- VTC4 (Vtc4p)
- FTH1 (Fth1p)
- VMA1 (H(+)-transporting V1 sector ATPase subunit A)
- EMI2 (putative glucokinase)
- VMA22 (Vma22p)
- RAV1 (Rav1p)
- VMA11 (H(+)-transporting V0 sector ATPase subunit c')
- VMA10 (H(+)-transporting V1 sector ATPase subunit G)
- LAM6 (Lam6p)
- VMA2 (H(+)-transporting V1 sector ATPase subunit B)
- LYS9 (saccharopine dehydrogenase (NADP+, L-glutamate-forming))
- VMA7 (H(+)-transporting V1 sector ATPase subunit F)
- VPH1 (H(+)-transporting V0 sector ATPase subunit a)
- GTR1 (Rag GTPase GTR1)
- RPL16A (60S ribosomal protein uL13 RPL16A)
- VMA5 (H(+)-transporting V1 sector ATPase subunit C)
- DHH1 (DExD/H-box ATP-dependent RNA helicase DHH1)
- ATP6V1E2
- VMA21 (Vma21p)
- RPN10 (proteasome regulatory particle base subunit RPN10)
- VMA9 (H(+)-transporting V0 sector ATPase subunit e)
- VMA13 (H(+)-transporting V1 sector ATPase subunit H)
- PGI1 (glucose-6-phosphate isomerase)
- RPT4 (proteasome regulatory particle base subunit RPT4)
- MMS22 (Mms22p)
- TMA108 (Tma108p)
- RPN1 (proteasome regulatory particle base subunit RPN1)
- VMA3 (H(+)-transporting V0 sector ATPase subunit c)
- PMC1 (calcium-transporting ATPase PMC1)
